autosomal recessive cutis laxa type IIE
Homo sapiens, Rat Genome Database disease ontology annotations

A cutis laxa characterized by connective tissue features, including generalized cutis laxa and inguinal hernia, craniofacial dysmorphology, variable mild heart defects, and prominent skeletal features, including craniosynostosis, short stature, brachydactyly, clinodactyly, and syndactyly and that has material basis in homozygous mutation in the LTBP1 gene on chromosome 2p22.3.

Identifier: DOID:0061406
Synonyms: ARCL2E; CUTIS LAXA, AUTOSOMAL RECESSIVE, TYPE 2E
Parent terms: is a autosomal recessive cutis laxa type II classic type
Evidence codes: IAGP association of genotype and phenotype

Genes annotated directly (1):
- LTBP1 (latent transforming growth factor beta binding protein 1): IAGP from ClinVar; IAGP from OMIM; IAGP from ClinVar PMID:25741868
